# Zglp1 (zinc finger, GATA-like protein 1)

Organism: Mus musculus
Source: DoRothEA, low-confidence levels D and E
Confidence scale: A (highest, curated) to E (lowest, predicted from motifs or co-expression)

Confidence E, negative mode of regulation (534):
Smo, Ssbp4, Cfap298, Slc23a3, Rfc4, Msantd2, Pacc1, Gga1, Spin2f, Asic3, Mamdc4, Mzf1, Atf7ip2, Zfp688, Ap1g2, Kptn, Oaz3, Tmem175, Pyroxd2, Pop5, Gemin6, Epor, Dnah17, Rbck1, Shroom1,
Csnk1a1, Srsf6, Lrrc37a, Zfp287, Pycr2, Ptdss2, Ssty2, Entr1, Lpar2, Spata33, Ctbp1, Aaas, Prpsap1, Acad12, Scrib, Xpnpep3, Trappc5, Plekhn1, Rnf208, Slc26a6, Cep43, Slc25a39, Mcmdc2, Tspan17, Cnpy3,
Cdh24, Zfp84, Fastk, Lin7b, Itgae, Slc35h1, Rhpn1, Arap1, Zfp953, Agpat1, Fbf1, Slc5a2, Zfp141, Snorc, Hlx, Trp73, Trmt1, C2cd3, Abcb8, Napsa, Cel, Ccdc61, Smyd5, Psmc1, Mib2,
Carhsp1, Zmynd10, Cxxc1, Cldn15, Lrrc46, Catsper3, Psmd7, Lyg1, Dhx34, Mbd3, Dnaaf11, Irf4, Wdr83os, Grm6, Ubqlnl, Mroh6, Spin2g, Tarbp2, Dennd6b, Ercc2, Tmem42, Dffb, Rnf207, Adamts13, Hinfp,
Kat2a, Fitm1, Tmem221, Aoah, Rbm10, St3gal2, Rnaseh2c, Gemin7, Card9, Fdx2, Ltb, Prickle4, Dennd4b, Endov, 4930503L19Rik, Rbm4b, Katnal2, Parp10, Haghl, Bcs1l, Rab24, Zfp2, Dnase1, Mef2b, Ctu1,
Proca1, Map2k2, Osbpl7, Stard10, Chkb, Supt7l, Zfp444, Kctd6, Hexd, Mrpl53, Arfgef2, Cenpt, Ppp1r16a, Zfp386, Mettl21a, Nr2f6, B020011L13Rik, Cuzd1, Crip3, Vps9d1, Wfikkn1, Llgl2, Slc25a34, Ube2j2, Crtc1,
Ager, Pced1a, Dmpk, Miip, Hspa1b, Tmem260, Zfp511, Nudt17, Use1, Neil1, Clk2, Sugp1, Cyhr1, Slc35e2, Galt, Zdhhc16, Inpp5e, Aars2, Josd2, Tmem216, Spin2d, Nagk, Engase, Ucp3, Traf1,
Dmap1, Lsm7, Poll, Def8, Nat9, Hypk, Zfp341, Lrwd1, Hook2, Zfp457, Cwc15, Zfp13, 2310033P09Rik, Ciao3, Dnal4, Ptov1, Tbc1d24, Mypop, Creld2, Efna4, Ccdc137, Taz, Psme2, Dusp28, Syne4,
Mrpl52, Hemk2, Acrbp, Ldlrap1, 2310011J03Rik, Mks1, Gtf3c5, Fkbp3, Gal3st4, Nubp2, Mutyh, Dalrd3, Tmem170, Slc27a1, Men1, Recql4, Aifm3, Ddx56, Atg16l2, Coq4, Arhgef33, Nthl1, Rad52, Ppp2r3d, Ssty1,
Ccdc154, Tmem219, Tsacc, Krtcap3, Mettl4, Leap2, Catsperh, Plod3, Slc25a41, Bacc1, Abcc5, Plxna3, Tmem79, Zfp719, Drc12, Mtg2, Exoc3l, Banp, Commd3, Fam193b, Zfp768, Lrba, Hgfac, Lrrc45, Arap3,
Cars2, Tvp23a, Nprl2, Atg4b, Qrich2, Trim27, Fcsk, Pdxk, Zfp78, Vars2, 6820408C15Rik, Fgf17, Pgap2, Klk14, Styxl1, Fastkd1, Trim68, Rnf215, Ankrd13d, Rexo4, Armc5, Tpra1, Dph7, Msantd1, Rhbdl1,
Spin2e, Sac3d1, Cdk10, Shfl, Sirt6, Amh, Cep131, Aup1, Ccdc24, Atp6ap1l, Rac3, Bglap, Npdc1, Haus5, Zfyve19, Ring1, Bscl2, Scx, Morn4, Dgkz, Ppp1r3f, Gsdmd, Wdr6, Traf2, Zswim7,
Oma1, Pan2, Tsen54, Dnajb2, Cops7b, Tsnaxip1, Cct6b, Tspan10, Sanbr, Cdk18, Sprn, Rabl2, Metap1d, Ankle1, Mov10, Ndufa13, Cad, Cabp7, Bglap2, Mus81, Abcd4, Sigirr, Crygs, Zfp738, Fancg,
Doc2a, Unc13d, Brat1, Sirt7, Fiz1, Ucn, Sh2b1, Unc119, Elmod3, BC048507, Zfp595, Acad10, Pcp2, Emc9, Apba3, Golga3, Hspa1a, Rsad1, Tmco6, Bnipl, Ddb1, Cdk5rap3, Slc75a1, Pgls, Tmem161a,
Tcap, Hcn3, Qtrt1, Slc12a9, Kifc2, Atp5if1, Reep4, Dynll1, Rinl, Mettl26, Fam167b, Stk25, Ppcdc, Nr1h3, Polr2h, Lime1, Avil, Smpd3, Rex1bd, Cdk11b, Sult5a1, Kctd13, Yif1b, Hdac10, Mrps5,
Fam89b, Dnase1l2, Slc33a2, Abcc10, Sirt2, Sh3bp5l, D5Ertd579e, Slc68a1, Rbm14, Zbtb48, Shisa2, Stx1a, Psme2b, Naa10, Zfp248, Tbck, Czib, Elmo3, Mrpl46, Abcb6, Plekhj1, Zfp691, Slc13a4, Zdhhc8, Pomt2,
Proz, Rce1, Pex6, Ino80e, Cchcr1, Tra2a, Smg9, Eed, Btbd2, Eif4h, Cyth2, Rabep2, Capn10, Pabpc1l, Zmynd19, Baiap2l2, Atxn7l2, Nol12, Prr14, Usp21, Sgsm3, Ptch2, Cnot3, Rhebl1, B3gat3,
C87436, Gpr137, Slc7a9, C1qtnf6, Tprn, Klkb1, Chrna10, Anks3, Pcgf1, Ubqln4, Tmem86b, Irf3, Dnajc9, Dna2, Cpt1b, Tjap1, Mcrip2, Rnase10, Zfp558, Pspn, Ankrd24, Znhit1, Sharpin, Xkr8, Tbx6,
Slc20a2, E2f5, Paxx, Ccs, Ccdc157, Rgl2, Lrrc14, Yjefn3, Ankrd13b, Bglap3, Ly6g5c, Nprl3, Atat1, Bricd5, 1700102P08Rik, Hgh1, Vps28, Fbxl6, Dut, Hsf4, Ndufaf8, Gdpd3, Rccd1, Fkbp2, Bst2,
Tnfrsf25, 1110059E24Rik, Rfng, Adck5, Cep152, Hp1bp3, Thap2, Slc15a2, Abhd2, Irf7, Tonsl, Stx16, Hemk1, Creld1, Gmppa, Slc27a3, Banf1, Lztr1, Odad3, Hax1, Stambpl1, Tex29, Rcn3, Acy1, Mitd1,
Tmem81, Recql5, Uqcc3, Ak1, Ccdc22, Flrt1, Ppt2, Ap4b1, Zfp692, Rfxank, Gnrh1, Rhbdd3, C8g, Dtymk, Cpt1c, Psmg3, Sema4f, Dtx2, Cldn9, Gps2, Serf2, Cep89, Sco2, Coa8, Acot8,
Ccdc74a, Ppp1r37, Nsun6, Ppp2r5b, Prr5, Ddx24, Specc1l, Ccna2, Spout1
